Organism: Homo sapiens
Source: Human Phenotype Ontology gene annotations

Genes with this phenotype in their diseases (4):
- DBR1 (debranching RNA lariats 1): xerosis and growth failure with immune and pulmonary dysfunction syndrome (OMIM:620510, 4/4)
- COQ4 (coenzyme Q4): neonatal encephalomyopathy-cardiomyopathy-respiratory distress syndrome (OMIM:616276, 2/11)
- ASNS (asparagine synthetase (glutamine-hydrolyzing)): congenital microcephaly - severe encephalopathy - progressive cerebral atrophy syndrome (OMIM:615574, 1/1)
- PAN2 (poly(A) specific ribonuclease subunit PAN2): developmental delay with variable cardiac and renal congenital anomalies and dysmorphic facies (OMIM:621384, 1/1)

Phenotype: Moderate to late preterm birth
Birth at 32 to 36 completed weeks of gestation.
Identifier: HP:0025664
Parent terms: is a Premature birth
